Constitutive Signaling by Aberrant PI3K in Cancer
Homo sapiens, Harmonizome dataset Reactome Pathways 2024

Link: https://reactome.org/PathwayBrowser/#/R-HSA-2219530
Set type: pathway
Association: protein-pathway associations from curated pathways
Measurement: association by literature curation

Genes (83):
NRG4, PIK3CA, KIT, EGF, PDGFRA, FGF16, FGF18, PIK3R1, NRG2, KL, NTRK3, GAB1, NRG3, ESR2, FGFR3, PDGFRB, MET, FGFR2, BDNF, PTPN11, FGF17, RAC2, EREG, GRB2, PDGFA,
PIK3CB, PIK3R2, FGF23, FGF2, PIK3AP1, ESR1, FRS2, EGFR, FGF9, FGF10, TGFA, FGF4, PIK3CD, NTF4, FGF7, FGF5, CD28, IRS1, FLT3LG, FGF6, FGF3, AREG, KLB, RHOG, KITLG,
NTRK2, CD19, FGF20, RAC1, TRAT1, ICOS, ERBB3, VAV1, FGF1, FGF19, PDGFB, PIK3R3, CD86, STRN, IRS2, NTF3, NRG1, FGFR4, LCK, ERBB4, FGF8, FGFR1, HBEGF, SRC, CD80,
FYN, ERBB2, FGF22, BTC, GAB2, EPGN, FLT3, HGF
